Organism: Danio rerio
Source: ZFIN single-gene phenotypes, by affected structure or process
Aspect: biological process

Genes whose perturbation gives this phenotype (1):
- ddx4 (DEAD-box helicase 4): (arrested) ddx4<sa6158/sa6158>; uc1Tg ZDB-PUB-140927-6

Further genes annotated to more specific terms (9):
- birc5b (baculoviral IAP repeat containing 5b)
- sycp2 (synaptonemal complex protein 2)
- mlh1 (mutL homolog 1, colon cancer, nonpolyposis type 2 (E. coli))
- imo
- spo11 (SPO11 initiator of meiotic double stranded breaks)
- e2f5 (E2F transcription factor 5)
- bmpr1bb (bone morphogenetic protein receptor type 1Bb)
- sycp1 (synaptonemal complex protein 1)
- brca2 (BRCA2 DNA repair associated)

Phenotype: meiotic cell cycle
Progression through the phases of the meiotic cell cycle, in which canonically a cell replicates to produce four offspring with half the chromosomal content of the progenitor cell via two nuclear divisions.
Identifier: GO:0051321
Parent terms: is a cell cycle; is a reproductive process; part of sexual reproduction
Child terms with annotated genes: meiotic cell cycle process (10)
